thiamine pyrophosphate transmembrane transporter activity
Canis lupus familiaris, Gene Ontology annotations

Enables the transfer of thiamine pyrophosphate a substance from one side of a membrane to the other.

Identifier: GO:0090422
Synonyms: thiamine diphosphate transporter activity
Parent terms: is a thiamine transmembrane transporter activity; is a organophosphate ester transmembrane transporter activity; is a quaternary ammonium group transmembrane transporter activity
Aspect: molecular function
Evidence codes: IBA biological aspect of ancestor; IEA electronic annotation

Genes annotated directly (2):
- SLC25A19 (solute carrier family 25 member 19): enables, IBA; IEA
- SLC44A4 (solute carrier family 44 member 4): enables, IEA
